Organism: Homo sapiens
Source: miEAA, miRPathDB GO Biological process mature

microRNAs (2):
- hsa-miR-1179
- hsa-miR-621

microRNA set: positive regulation of hydrogen peroxide-induced cell death
